Organism: Homo sapiens
Source: Orphanet rare diseases and associated genes

Associated genes (1):
- PMP2 (peripheral myelin protein 2): disease-causing germline mutation(s), PMID:26828946

Disease: PMP2-related Charcot-Marie-Tooth disease type 1
A rare autosomal dominant hereditary demyelinating motor and sensory neuropathy characterized by progressive distal muscle weakness and atrophy, distal sensory impairment, and decreased or absent reflexes in the affected limbs, with an onset in the first or second decade of life. Median motor nerve conduction velocities are typically less than 38 m/s. Patients often have foot deformities. Sural nerve biopsy shows decrease in myelinated fibers, myelin abnormalities, and onion bulb formation. Fatty replacement of muscle tissue predominantly affects the anterior and lateral compartment of the lower legs.
Identifier: ORPHA:476394
Parent terms: is a Autosomal dominant hereditary demyelinating motor and sensory neuropathy
